Gene set: soleus
Species: Homo sapiens
Database: Harmonizome dataset TISSUES Text-mining Tissue Protein Expression Evidence Scores
Description: A broad flat muscle of the calf of the leg lying immediately below the gastrocnemius. (BRENDA Tissue and Enzyme Source Ontology, BTO_0001265)
Set type: tissue
Association: protein-tissue associations from automated text-mining of biomedical literature
Measurement: association by text-mining

Genes (417):
INS, CS, MYBPC1, CAPN15, FBXO32, DNAH8, BAG2, UCP3, INSR, MSTN, MYOD1, IRS1, MYOG, AKT1, PYGB, PYGL, PYGM, ZFPM1, ATIC, TTN, PFKM, ATP2A1, HK1, DMD, MYH6,
BAG1, LPL, ACHE, CASQ1, IGF1, YIPF1, TBC1D1, TBC1D4, CA3, UCP2, CASQ2, PPARGC1A, LEP, RPS6KB1, MDH2, HK2, TRIM63, SLC16A4, MDH1, MYF6, SLC16A3, EIF4EBP1, PAX7, PPARG, MYH1,
NEB, HADH, MTOR, ACACB, MYL1, CACNA1S, SOD2, RYR1, RDH11, MYRF, IAPP, PKLR, CKM, CAT, QDPR, MYL2, GPX1, CALCA, PKM, MB, FOXO1, FABP3, HYLS1, SLN, GPX5,
GPX4, UCP1, ATP2A2, MYH4, PVALB, RPS6, LIPE, CD36, NFATC1, BCHE, ACKR1, DYSF, PPARA, OR1J1, SLC27A1, MED18, MYF5, HSPA4, COX4I1, TPM1, UBE2H, CRYAB, LDHA, TNNT2, ENO3,
SLC16A1, JMJD6, FAS, SLC2A4, DVL1, PLN, CASP3, CPN1, IRS2, NOS3, GOT2, HSPA1A, UTRN, DPP7, USP19, CAPN3, CARD16, SIRT1, MIS18A, FAM151B, NTF3, DDIT4, SLC25A44, EEF2, CHKB,
FGF6, CTRL, TPM2, AMPD1, MYH2, ASAH2, GOLGA7, TNNI1, F2, CABIN1, MYL3, BDNF, BNIP3, RCAN1, NTF4, RYR3, GSR, SCARB2, NAAA, ADRB2, SGCG, GCG, TEAD1, ACE, MYOT,
CTSD, GJB6, MGAM, LDHB, CTSB, PABPN1, MYH7, MLYCD, PDP2, NR3C1, RBPJ, TFAM, NFAT5, SCARB1, KRT77, CTSS, SYPL2, ANKRD2, CALM2, CALM3, CALM1, PNMA2, EDA, PLIN5, TNF,
CHRDL2, GABARAPL1, CSRP3, LIPG, APOBEC2, AKT2, MYOM2, MYEF2, GAPDH, PRKAB1, AK1, MAP1LC3B, MUSK, KNG1, LDHC, TNNT1, HSCB, HOMER2, PXMP4, CTSL, WT1, MMP2, MEF2D, ADIPOR1, GSK3B,
CHERP, STK11, GLUL, WTIP, ADA, PIK3C2A, MCAT, G6PD, PPP3CA, CRAT, NIPSNAP2, CAPN2, POMC, EIF4E, FOXO3, ACTN1, SCD, PURB, SHD, TXLNB, MYLK2, NDUFAF1, BTG3, ACP3, CKB,
AMPD3, PLIN4, GUSB, JUN, SGCA, CNTF, NOS1, SMPD1, CAV3, ASPH, CAST, EIF4G1, ANO5, TCF15, ARL2BP, OXCT1, IKBKB, RBM20, STRADA, NR4A3, MYL6B, MEF2A, IL6, ACTG1, DNM2,
IDH2, INPP5K, TNNT3, LEPR, MYH3, SLC12A4, GPR83, CSN1S1, LIX1, ACTN4, SLC2A1, SOCS3, RALA, CKMT2, APPL1, PRKAB2, ALB, ACOT2, SNX10, TLL2, PPARD, RING1, CNRIP1, SCN4A, SELENON,
DCD, BAX, C1QTNF1, TMEM259, PPFIBP2, RETN, ALPG, ALPL, ALPP, CTSC, MEF2C, EYA1, NGF, GAA, SPTLC2, PDK4, SAMD8, BBOX1, PGAM2, FST, EPB41L1, CST7, GNE, SLC25A4, HADHA,
MAPK14, CAMK2G, ADM, KCNJ11, RBKS, HSF1, VCL, VEGFA, NRF1, LAMA2, ANKLE1, GAST, ATF3, ACTB, ATG7, MYH13, HSP90AA1, SLC27A4, HIF1A, PLIN2, TUFM, SCGB2A1, CLCA4, USP28, ATP10A,
AIFM1, HSPA12B, UBE2E2, EIF2B5, IGFBP5, NFKBIA, FKBP1A, ATP11A, DDIT4L, FGFR4, OSTN, RPS6KA1, CAMK2B, KCNRG, CHAT, DES, GGT2P, PPARGC1B, GOT1, OGT, FRG1, TRDN, BECN1, POLDIP3, AKT3,
ENDOG, GLB1, LCA10, ASPSCR1, CLCA2, NEDD4, SIRT3, MYBPC2, PPRC1, BCAT2, ZC3H12D, TXNRD2, PKNOX1, EXT1, FOXO4, DACH2, PSMD4, MARCHF8, GYG1, UQCRC1, SLFN12, CISD1, FBP1, FASN, AGRN,
RIN3, ACTN2, MCM8, ELAVL1, KPNA3, IMMT, ATP13A1, BDH1, PDLIM3, PLIN3, MFN2, SLMAP, EYA3, PLIN1, BCL2, RPTOR, KCTD15, TCEA1, AR, LMNA, TMOD3, ATP5MC3, RAD23A, PLA2G1B, FTMT,
ARPP19, MYBPH, SKI, DPM1, CPT2, SIX1, CLCA1, TIMP2, VARS1, ADRB1, FBP2, ATP2A3, CHRNA4, TLL1, PLEKHG4, MMP9, ALKBH1
